# oseltamivir

Organism: Homo sapiens
Source: DSigDB
Evidence: ChEMBL activity

Targets (1):
- NEU3 (neuraminidase 3)
